# negative regulation of innate immune response

Organism: Gallus gallus
Source: Gene Ontology annotations
Aspect: biological process
Evidence codes: IBA biological aspect of ancestor; IEA electronic annotation; ISS sequence or structural similarity

Any process that stops, prevents, or reduces the frequency, rate or extent of the innate immune response.

Genes annotated directly (4):
- TRAFD1 (TRAF-type zinc finger domain containing 1): involved in, IBA
- PARP1 (poly(ADP-ribose) polymerase 1): involved in, IEA; ISS
- TNFAIP3 (TNF alpha induced protein 3): involved in, IBA; IEA
- CACTIN (cactin, spliceosome C complex subunit): involved in, IBA

Genes annotated directly: involved in, IEA (14):
- A0A8V0XYT6
- AXL (AXL receptor tyrosine kinase)
- CEP63 (centrosomal protein 63)
- DHX58 (DExH-box helicase 58)
- DRD2 (dopamine receptor D2)
- DTX4 (deltex E3 ubiquitin ligase 4)
- LYAR (Ly1 antibody reactive)
- MUL1 (mitochondrial E3 ubiquitin protein ligase 1)
- PIM1 (Pim-1 proto-oncogene, serine/threonine kinase)
- PTPN6 (protein tyrosine phosphatase non-receptor type 6)
- SFN (stratifin)
- USP38 (ubiquitin specific peptidase 38)
- YWHAZ (tyrosine 3-monooxygenase/tryptophan 5-monooxygenase activation protein zeta)
- ZDHHC18 (zinc finger, DHHC-type containing 18)

Further genes annotated to more specific terms (20):
- A0A8V0YZH6
- A0A8V0ZF08
- A0A8V0ZUP5
- A0A8V0ZVA9
- CNOT7 (CCR4-NOT transcription complex subunit 7)
- EIF4E2 (eukaryotic translation initiation factor 4E family member 2)
- GIGYF2 (GRB10 interacting GYF protein 2)
- GRB2 (growth factor receptor bound protein 2)
- INPP5D (inositol polyphosphate-5-phosphatase D)
- LOC101750739 (poliovirus receptor-related protein 4-like)
- METTL3 (methyltransferase like 3)
- NLRC5 (NLR family CARD domain containing 5)
- OTOP1 (otopetrin 1)
- PTPN2 (protein tyrosine phosphatase non-receptor type 2)
- SAMHD1 (SAM and HD domain containing deoxynucleoside triphosphate triphosphohydrolase 1)
- SERPING1 (serpin family G member 1)
- STAT2 (signal transducer and activator of transcription 2)
- TTLL12 (tubulin tyrosine ligase like 12)
- YTHDF2 (YTH domain family, member 2)
- YTHDF3 (YTH N6-methyladenosine RNA binding protein 3)

Identifier: GO:0045824
Synonyms: down regulation of innate immune response; down-regulation of innate immune response; downregulation of innate immune response
Parent terms: is a negative regulation of response to biotic stimulus; is a negative regulation of defense response; is a negative regulation of response to external stimulus; is a regulation of innate immune response; is a negative regulation of immune response
Regulates: negatively regulates innate immune response
Child terms with annotated genes: negative regulation of complement activation, lectin pathway (1); negative regulation of natural killer cell mediated immunity (3); negative regulation of complement activation, alternative pathway (1); negative regulation of respiratory burst involved in inflammatory response (1); negative regulation of response to type II interferon (4); negative regulation of type I interferon-mediated signaling pathway (13)
